Organism: Homo sapiens
Source: Gene Ontology annotations
Aspect: cellular component
Evidence codes: IDA direct assay; IEA electronic annotation; IMP mutant phenotype; ISS sequence or structural similarity

Genes annotated directly (37):
- NKX2-5 (NK2 homeobox 5): part of, IDA PMID:22849347
- SP1 (Sp1 transcription factor): part of, IEA; ISS (coincident with double-stranded DNA; coincident with SO:0000167) PMID:10362258
- XRCC6 (X-ray repair cross complementing 6): part of, IDA PMID:22504299
- ZBTB17 (zinc finger and BTB domain containing 17): part of, IMP PMID:19160485
- TCF7L2 (transcription factor 7 like 2): part of, IDA PMID:14661054
- ATF6B (activating transcription factor 6 beta): part of, IDA PMID:11256944
- SP3 (Sp3 transcription factor): part of, ISS (coincident with double-stranded DNA; coincident with SO:0000167) PMID:10362258
- XRCC5 (X-ray repair cross complementing 5): part of, IDA PMID:22504299
- ST18 (ST18 C2H2C-type zinc finger transcription factor): part of, IDA PMID:18676404
- MAX (MYC associated transcriptional regulator X): part of, IMP PMID:16171389; IDA PMID:9399572
- GATA1 (GATA binding protein 1): part of, IDA PMID:12609092
- CTNNB1 (catenin beta 1): part of, IDA PMID:10825188
- RAD51 (RAD51 recombinase): part of, IDA PMID:15226506
- POLR2H (RNA polymerase II, I and III subunit H): part of, IDA PMID:16632472
- DDIT3 (DNA damage inducible transcript 3): part of, IDA (part of nucleus; existence overlaps response to endoplasmic reticulum stress) PMID:15322075
- NFYA (nuclear transcription factor Y subunit alpha): part of, IDA PMID:11256944
- MYOG (myogenin): part of, ISS
- PRKDC (protein kinase, DNA-activated, catalytic subunit): part of, IDA PMID:22504299
- TOP1 (DNA topoisomerase I): part of, IMP PMID:10497031
- FOS (Fos proto-oncogene, AP-1 transcription factor subunit): part of, IMP PMID:10704222
- RAD52 (RAD52 DNA repair protein): part of, IMP PMID:12370410
- PARP1 (poly(ADP-ribose) polymerase 1): part of, IDA PMID:22504299
- NFE2L2 (NFE2 like bZIP transcription factor 2): part of, ISS (existence overlaps response to endoplasmic reticulum stress); IEA
- NFE2 (nuclear factor, erythroid 2): part of, IDA PMID:12609092
- NUPR1 (nuclear protein 1, transcriptional regulator): part of, IDA PMID:11056169
- GTF2B (general transcription factor IIB): part of, IDA PMID:10619841; IDA PMID:29158257; IDA PMID:8413225; IDA PMID:8515820; 1 more
- HMGA2 (high mobility group AT-hook 2): part of, IDA PMID:19465398
- JUP (junction plakoglobin): part of, IDA PMID:14661054
- EP300 (EP300 lysine acetyltransferase): part of, ISS (coincident with double-stranded DNA; coincident with SO:0000167) PMID:10362258
- PAX2 (paired box 2): part of, ISS
- HHEX (hematopoietically expressed homeobox): part of, IDA PMID:18755198
- NPM1 (nucleophosmin 1): part of, IDA PMID:19160485
- HOXA11 (homeobox A11): part of, ISS; IEA
- NFYB (nuclear transcription factor Y subunit beta): part of, IDA PMID:11256944
- TBX5 (T-box transcription factor 5): part of, IDA PMID:26926761
- LEF1 (lymphoid enhancer binding factor 1): part of, IDA PMID:10825188
- NFYC (nuclear transcription factor Y subunit gamma): part of, IDA PMID:11256944

Genes annotated directly: part of, IEA (11):
CHD4 HESX1 JUND KCNIP3 KDM5A MED1 SMAD3 SOX12 SUZ12 TEAD4 TREX1

Further genes annotated to more specific terms (160):
ACD, ACTB, ACTL6A, ACTR6, BCAS2, BRD8, BRF1, BRF2, CDC45, CDC5L, CENPA, CTC1, DMAP1, DONSON, EP400, EPC1, EPC2, ERCC3, ERCC5, GINS1, GINS2, GINS3, GINS4, GLYR1, GTF2A1,
GTF2H3, H1-0, H1-1, H1-10, H1-2, H1-3, H1-4, H1-5, H1-6, H1-8, H1-9P, H2AB1, H2AB2, H2AC1, H2AC11, H2AC12, H2AC14, H2AC18, H2AC20, H2AC21, H2AC25, H2AC4, H2AC6, H2AC7, H2AJ,
H2AL1Q, H2AL3, H2AP, H2AX, H2AZ1, H2AZ2, H2BC1, H2BC10, H2BC11, H2BC12, H2BC12L, H2BC13, H2BC14, H2BC15, H2BC17, H2BC18, H2BC19P, H2BC20P, H2BC21, H2BC26, H2BC3, H2BC5, H2BC9, H2BK1, H2BN1,
H2BW1, H2BW2, H3-3A, H3-4, H3-5, H3-7, H3C1, H3C13, H3Y1, H3Y2, H4C1, HELB, HP1BP3, ING3, IRF4, KAT5, KAT6A, KAT6B, KDM1B, MACROH2A1, MACROH2A2, MBTD1, MCM2, MCM3, MCM4,
MCM5, MCM6, MCM7, MEAF6, MORF4L1, MORF4L2, MPHOSPH8, MRGBP, ORC3, PCNA, PLRG1, POLA1, POLA2, POLD1, POLD2, POLD3, POLD4, POLR2M, POT1, PRIM1, PRIM2, PRM1, PRPF19, RAG1, RAG2,
RECQL5, RPA1, RPA2, RPA3, RPA4, RPAP2, RPRD1A, RPRD1B, RPRD2, RUVBL1, RUVBL2, SHPRH, SLC5A8, SLF1, SMARCAL1, SPHK2, SRCAP, STN1, TAF10, TEN1, TERB1, TERF1, TERF2, TERF2IP, TERT,
TINF2, TNP1, TNP2, TONSL, TRRAP, VPS72, WDR18, XPA, YEATS4, ZNHIT1

GO term: protein-DNA complex
A macromolecular complex containing both protein and DNA molecules.
Identifier: GO:0032993
Synonyms: DNA-protein complex
Parent terms: is a protein-containing complex
Child terms with annotated genes: telomere cap complex (13); nucleosome (98); replisome (24); DNA replication preinitiation complex (13); pre-replicative complex (2); DNA recombinase complex (2); transcription preinitiation complex (13)
